chronological cell aging (GO:0001300)
Saccharomyces cerevisiae, YeastEnrichr library GO Biological Process 2018

Set type: genes annotated to a Gene Ontology biological process

Genes (23):
VHR1, MDH1, GIS1, TOR1, ACT1, TRM9, TEC1, NDE1, ALT1, ACB1, AAT1, SIR2, MDM30, SCP1, FIS1, CKA2, DNM1, NQM1, AIM25, PGA3, HST2, NDI1, GCN2
